Set: BIOCARTA_PLK3_PATHWAY
Species: Homo sapiens
Database: MSigDB 2026.2.Hs, BioCarta pathways
Description: Regulation of cell cycle progression by Plk3

Members (8):
TP53, YWHAH, PLK3, CHEK1, ATR, CHEK2, CDC25C, ATM
